GO term: cGAS/STING signaling pathway
Species: Drosophila melanogaster
Database: Gene Ontology annotations
Description: The series of molecular signals initiated by the binding of a double-stranded DNA or RNA from another organism to cytosolic cyclic GMP-AMP (cGAMP) synthase (cGAS) that activates innate immune responses through production of the second messenger cGAMP, which activates the adaptor STING.
Identifier: GO:0140896
Parent terms: is a cytoplasmic pattern recognition receptor signaling pathway
Aspect: biological process
Evidence codes: IDA direct assay; IMP mutant phenotype

Genes annotated directly (6):
- cGlr1 (cGAS-like receptor 1): involved in, IMP PMID:34261128; IDA PMID:37659413
- cGlr2 (cGAS-like receptor 2): involved in, IMP PMID:34261128; IDA PMID:37659413
- IKKbeta (I-kappaB kinase beta): involved in, IMP PMID:30119996
- IKKepsilon (I-kappaB kinase epsilon): involved in, IMP PMID:34965418
- Rel (Relish): involved in, IMP PMID:30119996; IMP (part of antiviral innate immune response) PMID:33262294; IMP PMID:34261127; IMP PMID:34965418; 1 more
- Sting (sting): involved in, IMP PMID:29924997; IMP PMID:30119996; IMP (part of antiviral innate immune response) PMID:33262294; IMP PMID:34261127; 4 more
